Regulon: RKD2 binding targets
Species: Arabidopsis thaliana
Database: Plant Cistrome DAP-seq (O'Malley et al. 2016)
Family: RWPRK
Product: RWP-RK domain-containing protein
GEO sample: GSM1925624
Assay: DAP-seq on PCR-amplified, unmethylated leaf genomic DNA
Peaks: 9282
Target rule: peak summit from 1,000 bp upstream to 200 bp downstream of the gene start

Genes with a peak near their start (3069):
2-Cys Prx B, 5PTASE13, 5PTase14, AAC1, AAE14, AAE2, ABCB18, ABCB21, ABCB22, ABCB29, ABCC10, ABCF3, ABCG1, ABCG2, ABCG24, ABCG34, ABCG9, ABCI19, ABCI20, ABF3, ABI4, ABIL3, ABO1, ACA7, ACLA-1,
ACLA-2, ACO2, ACR12, ACS12, ACS4, ACT11, ACX6, ADF8, AFH14, AGD2, AGL105, AGL12, AGL20, AGL30, AGL31, AGL49, AGL72, AGL79, AGL91, AGO10, AGO2, AGO5, AGP22, AGP23, AHG1,
AHG2, AIG2, AIL7, AK-HSDH I, AKINBETA1, AKR4C10, ALA3, ALDH2B4, ALDH5F1, ALG3, ALIS5, ALY3, AME3, AMY2, ANX1, AO4, AP4.3A, APA1, APE1, APG7, APG9, APO3, ARAC9, ARF11, ARF13,
ARF18, ARF2, ARI1, ARI7, ARO1, ARO2, ARPC3, ARR15, ARSK1, AS1, ASA1, ASE3, ASG3, ASG8, ASML2, ASPG1, AT1G01240, AT1G01270, AT1G01471, AT1G01760, AT1G02074, AT1G02210, AT1G02350, AT1G02470, AT1G02590,
AT1G02740, AT1G02750, AT1G02965, AT1G03070, AT1G03100, AT1G03103, AT1G03150, AT1G03290, AT1G03340, AT1G03743, AT1G03746, AT1G03830, AT1G03910, AT1G04290, AT1G04340, AT1G04350, AT1G04390, AT1G04480, AT1G04780, AT1G04850, AT1G04985, AT1G05320, AT1G05430, AT1G05670, AT1G05770,
AT1G05840, AT1G05950, AT1G05960, AT1G06135, AT1G06440, AT1G06450, AT1G06890, AT1G06900, AT1G07160, AT1G07170, AT1G07280, AT1G07660, AT1G07820, AT1G07840, AT1G07850, AT1G07860, AT1G08170, AT1G08180, AT1G08220, AT1G08400, AT1G08800, AT1G08890, AT1G08910, AT1G09320, AT1G09910,
AT1G10040, AT1G10050, AT1G10190, AT1G10340, AT1G10580, AT1G10650, AT1G10682, AT1G10690, AT1G11175, AT1G11210, AT1G11230, AT1G11320, AT1G11440, AT1G11510, AT1G11520, AT1G11730, AT1G11800, AT1G11915, AT1G12080, AT1G12760, AT1G12775, AT1G12800, AT1G12938, AT1G13050, AT1G13310,
AT1G13540, AT1G13640, AT1G13910, AT1G13990, AT1G14220, AT1G14460, AT1G14470, AT1G14570, AT1G14770, AT1G14910, AT1G14970, AT1G15120, AT1G15150, AT1G15270, AT1G15530, AT1G15540, AT1G15800, AT1G15810, AT1G15870, AT1G15940, AT1G16000, AT1G16080, AT1G16100, AT1G16430, AT1G16445,
AT1G16515, AT1G16520, AT1G16800, AT1G16810, AT1G16820, AT1G16825, AT1G16850, AT1G16930, AT1G17145, AT1G17300, AT1G17350, AT1G17450, AT1G17630, AT1G17640, AT1G18310, AT1G18320, AT1G18360, AT1G18530, AT1G18720, AT1G18760, AT1G19110, AT1G19340, AT1G19394, AT1G19396, AT1G19410,
AT1G19540, AT1G19740, AT1G19990, AT1G20065, AT1G20240, AT1G20250, AT1G20290, AT1G20300, AT1G20460, AT1G20500, AT1G20795, AT1G20800, AT1G20810, AT1G21000, AT1G21010, AT1G21475, AT1G21660, AT1G21790, AT1G21920, AT1G22100, AT1G22200, AT1G22460, AT1G22750, AT1G22790, AT1G22850,
AT1G22860, AT1G22870, AT1G23160, AT1G23230, AT1G23450, AT1G23510, AT1G23560, AT1G23580, AT1G23600, AT1G23680, AT1G23710, AT1G23810, AT1G23850, AT1G23965, AT1G24000, AT1G24095, AT1G24220, AT1G24250, AT1G24265, AT1G24360, AT1G24405, AT1G24420, AT1G24510, AT1G24620, AT1G25480,
AT1G26130, AT1G26208, AT1G26300, AT1G26330, AT1G26390, AT1G26550, AT1G26762, AT1G26930, AT1G27150, AT1G27170, AT1G27260, AT1G27550, AT1G27752, AT1G28000, AT1G28060, AT1G28260, AT1G28600, AT1G29250, AT1G29320, AT1G29350, AT1G29450, AT1G29500, AT1G29530, AT1G29540, AT1G29600,
AT1G29870, AT1G30020, AT1G30060, AT1G30250, AT1G30515, AT1G30540, AT1G30590, AT1G30630, AT1G30640, AT1G30750, AT1G30755, AT1G30757, AT1G30790, AT1G30925, AT1G31040, AT1G31150, AT1G31370, AT1G31390, AT1G31670, AT1G31960, AT1G32190, AT1G32375, AT1G32430, AT1G32600, AT1G32950,
AT1G33110, AT1G33220, AT1G33290, AT1G33360, AT1G33420, AT1G33480, AT1G33530, AT1G33680, AT1G33840, AT1G33970, AT1G34030, AT1G34095, AT1G34480, AT1G34770, AT1G35430, AT1G35537, AT1G35880, AT1G35890, AT1G36095, AT1G36100, AT1G36675, AT1G37010, AT1G42699, AT1G42700, AT1G43020,
AT1G43145, AT1G43171, AT1G44160, AT1G44790, AT1G44820, AT1G45110, AT1G45231, AT1G45244, AT1G45246, AT1G45688, AT1G46336, AT1G46696, AT1G47380, AT1G47395, AT1G47830, AT1G47940, AT1G48315, AT1G48330, AT1G48390, AT1G48430, AT1G48440, AT1G48550, AT1G48560, AT1G48690, AT1G48698,
AT1G48770, AT1G48990, AT1G49110, AT1G49330, AT1G49470, AT1G49740, AT1G49830, AT1G49840, AT1G50270, AT1G50390, AT1G50400, AT1G50450, AT1G50760, AT1G50910, AT1G50920, AT1G51000, AT1G51110, AT1G51172, AT1G51330, AT1G51370, AT1G52050, AT1G52325, AT1G52460, AT1G52640, AT1G52650,
AT1G52860, AT1G52870, AT1G53200, AT1G53290, AT1G53645, AT1G53930, AT1G54120, AT1G54320, AT1G54620, AT1G54700, AT1G54950, AT1G55475, AT1G55525, AT1G55790, AT1G55800, AT1G55820, AT1G55890, AT1G55950, AT1G56030, AT1G56040, AT1G56045, AT1G56180, AT1G56230, AT1G56345, AT1G57610,
AT1G57620, AT1G57770, AT1G58050, AT1G58055, AT1G58170, AT1G58320, AT1G59570, AT1G59660, AT1G60010, AT1G60410, AT1G60630, AT1G60783, AT1G61165, AT1G61280, AT1G61880, AT1G61960, AT1G61990, AT1G62290, AT1G62410, AT1G62450, AT1G62780, AT1G63105, AT1G63110, AT1G63240, AT1G64010,
AT1G64107, AT1G64150, AT1G64255, AT1G64420, AT1G64430, AT1G64500, AT1G65550, AT1G65760, AT1G65810, AT1G66345, AT1G66420, AT1G66430, AT1G66500, AT1G66510, AT1G66610, AT1G66650, AT1G66890, AT1G67060, AT1G67210, AT1G67340, AT1G67430, AT1G67600, AT1G67620, AT1G67760, AT1G67930,
AT1G68070, AT1G68080, AT1G68140, AT1G68185, AT1G68200, AT1G68390, AT1G68400, AT1G68670, AT1G68770, AT1G68905, AT1G68960, AT1G69130, AT1G69480, AT1G69520, AT1G69550, AT1G69587, AT1G69610, AT1G69630, AT1G69790, AT1G70000, AT1G70200, AT1G70350, AT1G70360, AT1G70380, AT1G70400,
AT1G70430, AT1G70600, AT1G70650, AT1G70770, AT1G70949, AT1G70950, AT1G71460, AT1G71470, AT1G71530, AT1G71870, AT1G71950, AT1G72060, AT1G72110, AT1G72120, AT1G72160, AT1G72170, AT1G72190, AT1G72220, AT1G72420, AT1G72600, AT1G73066, AT1G73200, AT1G73602, AT1G73650, AT1G73655,
AT1G73700, AT1G73760, AT1G73770, AT1G73980, AT1G74120, AT1G74130, AT1G74330, AT1G74370, AT1G74770, AT1G74780, AT1G74860, AT1G75050, AT1G75180, AT1G75200, AT1G75335, AT1G75460, AT1G75800, AT1G75891, AT1G76110, AT1G76120, AT1G76700, AT1G76970, AT1G76980, AT1G77280, AT1G77420,
AT1G77480, AT1G77570, AT1G77580, AT1G77670, AT1G78060, AT1G78180, AT1G78460, At1g78690p, AT1G78910, AT1G78990, AT1G78995, AT1G79290, AT1G79300, AT1G79600, AT1G79950, AT1G79980, AT1G80360, AT1G80540, AT1G80720, AT2G01020, AT2G01021, AT2G01023, AT2G01070, AT2G01130, AT2G01370,
AT2G01460, AT2G01554, AT2G01790, AT2G01818, AT2G01820, AT2G01920, AT2G02160, AT2G02640, AT2G02770, AT2G02880, AT2G03180, AT2G03200, AT2G03270, AT2G04230, AT2G04235, AT2G04410, AT2G04420, AT2G04495, AT2G04925, AT2G05160, AT2G05330, AT2G05420, AT2G05430, AT2G05752, AT2G05755,
AT2G06040, AT2G06562, AT2G07000, AT2G07687, AT2G08986, AT2G11620, AT2G11851, AT2G11891, AT2G11910, AT2G12290, AT2G12405, AT2G13422, AT2G13623, AT2G14160, AT2G14290, AT2G14660, AT2G14760, AT2G14830, AT2G15042, AT2G15110, AT2G15420, AT2G15630, AT2G15670, AT2G15710, AT2G15740,
AT2G15910, AT2G16594, AT2G16870, AT2G17060, AT2G17210, AT2G17280, AT2G17442, AT2G17660, AT2G17670, AT2G17695, AT2G17970, AT2G17972, AT2G18090, AT2G18370, AT2G18400, AT2G18490, AT2G18600, AT2G19260, AT2G19350, AT2G19460, AT2G19650, AT2G19680, AT2G19750, AT2G19930, AT2G19940,
AT2G19980, AT2G20100, AT2G20480, AT2G20495, AT2G20613, AT2G20721, AT2G20722, AT2G20723, AT2G20725, AT2G20740, AT2G20790, AT2G20820, AT2G20870, AT2G20930, AT2G21045, AT2G21210, AT2G21237, AT2G21385, AT2G21520, AT2G21720, AT2G21930, AT2G22050, AT2G22100, AT2G22110, AT2G22120,
AT2G22400, AT2G22425, AT2G22690, AT2G22730, AT2G22795, AT2G22821, AT2G23070, AT2G23149, AT2G23321, AT2G23530, AT2G23960, AT2G24170, AT2G24400, AT2G24440, AT2G24600, AT2G24680, AT2G24681, AT2G25190, AT2G25320, AT2G25400, AT2G25410, AT2G25460, AT2G25530, AT2G25910, AT2G26110,
AT2G26130, AT2G26230, AT2G26270, AT2G26511, AT2G26940, AT2G27090, AT2G27200, AT2G27260, AT2G28050, AT2G28140, AT2G28400, AT2G28590, AT2G28680, AT2G28920, AT2G29060, AT2G29340, AT2G30115, AT2G30230, AT2G30480, AT2G30760, AT2G30840, AT2G31035, AT2G31090, AT2G31215, AT2G31390,
AT2G31440, AT2G31460, AT2G31690, AT2G31850, AT2G31920, AT2G32430, AT2G32785, AT2G32870, AT2G33006, AT2G33010, AT2G33160, AT2G33175, AT2G33280, AT2G33420, AT2G33490, AT2G33705, AT2G33735, AT2G34040, AT2G34186, AT2G34190, AT2G34224, AT2G34230, AT2G34300, AT2G34310, AT2G34357,
AT2G34580, AT2G34610, AT2G34620, AT2G34970, AT2G34990, AT2G35040, AT2G35050, AT2G35140, AT2G35220, AT2G35330, AT2G35430, AT2G35637, AT2G35790, AT2G35859, AT2G36150, AT2G36160, AT2G36180, AT2G36255, AT2G36260, AT2G36290, AT2G36295, AT2G36340, AT2G36550, AT2G36571, AT2G36815,
AT2G37050, AT2G37130, AT2G37190, AT2G37195, AT2G37220, AT2G37680, AT2G37690, AT2G37700, AT2G37780, AT2G37820, AT2G37930, AT2G37960, AT2G38430, AT2G38570, AT2G38660, AT2G38710, AT2G38905, AT2G39000, AT2G39110, AT2G39170, AT2G39280, AT2G39420, AT2G39580, AT2G39650, AT2G39865,
AT2G39870, AT2G39950, AT2G40110, AT2G40120, AT2G40480, AT2G40770, AT2G40780, AT2G40980, AT2G41225, AT2G41360, AT2G41445, AT2G41550, AT2G41600, AT2G41730, AT2G41945, AT2G41950, AT2G42020, AT2G42110, AT2G42370, AT2G42710, AT2G42720, AT2G42770, AT2G42780, AT2G42860, AT2G42930,
AT2G43465, AT2G43480, AT2G43560, AT2G43740, AT2G43760, AT2G44065, AT2G44130, AT2G44210, AT2G44660, AT2G44830, AT2G44850, AT2G45020, AT2G45315, AT2G45406, AT2G45540, AT2G45700, AT2G45710, AT2G45720, AT2G45860, AT2G45870, AT2G46230, AT2G46290, AT2G46493, AT2G46495, AT2G47150,
AT2G47440, AT2G47820, AT2G47960, AT2G47970, AT3G01015, AT3G01060, AT3G01142, AT3G01160, AT3G01170, AT3G01210, AT3G01240, AT3G01319, AT3G01327, AT3G01410, AT3G01513, AT3G01516, AT3G01520, AT3G01810, AT3G01920, AT3G01930, AT3G02100, AT3G02160, AT3G02190, AT3G02330, AT3G02700,
AT3G02715, AT3G03040, AT3G03272, AT3G03280, AT3G03350, AT3G03360, AT3G03440, AT3G03680, AT3G03726, AT3G03770, AT3G03940, AT3G03960, AT3G04350, AT3G04490, AT3G04590, AT3G04700, AT3G04850, AT3G04854, AT3G04890, AT3G04903, AT3G04980, AT3G05060, AT3G05340, AT3G05410, AT3G05425,
AT3G05430, AT3G05540, AT3G05640, AT3G05685, AT3G05727, AT3G05810, AT3G05935, AT3G06180, AT3G06200, AT3G06240, AT3G06340, AT3G06640, AT3G06660, AT3G07030, AT3G07170, AT3G07195, AT3G07200, AT3G07300, AT3G07310, AT3G07425, AT3G07440, AT3G07670, AT3G07700, AT3G07710, AT3G07720,
AT3G07730, AT3G08750, AT3G08780, AT3G08790, AT3G08980, AT3G09000, AT3G09060, AT3G09110, AT3G09120, AT3G09130, AT3G09200, AT3G09410, AT3G09470, AT3G09480, AT3G09490, AT3G09570, AT3G09580, AT3G09585, AT3G09590, AT3G09720, AT3G09730, AT3G09960, AT3G09970, AT3G10020, AT3G10180,
AT3G10190, AT3G10330, AT3G10415, AT3G10439, AT3G10440, AT3G10470, AT3G10526, AT3G10680, AT3G10770, AT3G10780, AT3G10810, AT3G10915, AT3G10990, AT3G11000, AT3G11060, AT3G11070, AT3G11490, AT3G11500, AT3G11505, AT3G11680, AT3G12030, AT3G12170, AT3G12440, AT3G12685, AT3G13010,
AT3G13120, AT3G13140, AT3G13280, AT3G13340, AT3G13580, AT3G13670, AT3G13740, AT3G13820, AT3G13845, AT3G13950, AT3G14040, AT3G14160, AT3G14200, AT3G14220, AT3G14280, AT3G14870, AT3G14880, AT3G14890, AT3G15040, AT3G15110, AT3G15140, AT3G15356, AT3G15420, AT3G15440, AT3G15450,
AT3G15490, AT3G15520, AT3G15604, AT3G15700, AT3G15780, AT3G16175, AT3G16180, AT3G16310, AT3G16350, AT3G16530, AT3G16680, AT3G16740, AT3G16850, AT3G16940, AT3G17030, AT3G17100, AT3G17140, AT3G17150, AT3G17270, AT3G17550, AT3G17560, AT3G17670, AT3G17770, AT3G17780, AT3G18230,
AT3G18362, AT3G18620, AT3G19184, AT3G19300, AT3G19310, AT3G19340, AT3G19520, AT3G19895, AT3G20155, AT3G20280, AT3G20430, AT3G20450, AT3G20460, AT3G21400, AT3G21710, AT3G21810, AT3G22080, AT3G22090, AT3G22260, AT3G22968, AT3G22970, AT3G23270, AT3G23510, AT3G23700, AT3G24040,
AT3G24330, AT3G24516, AT3G24517, AT3G24530, AT3G24610, AT3G24840, AT3G25550, AT3G25640, AT3G25715, AT3G25716, AT3G25790, AT3G25850, AT3G25855, AT3G25880, AT3G26147, AT3G26250, AT3G26540, AT3G26670, AT3G26730, AT3G26782, AT3G26922, AT3G26930, AT3G26990, AT3G27120, AT3G27416,
AT3G27420, AT3G27906, AT3G27910, AT3G28570, AT3G28680, AT3G29180, AT3G29375, AT3G29560, AT3G29720, AT3G29760, AT3G29785, AT3G30230, AT3G30235, AT3G30849, AT3G32036, AT3G32040, AT3G32190, AT3G32200, AT3G32920, AT3G32930, AT3G33293, AT3G33393, AT3G33494, AT3G41761, AT3G41979,
AT3G42560, AT3G43610, AT3G43980, AT3G44010, AT3G44020, AT3G44050, AT3G44100, AT3G44280, AT3G44710, AT3G44805, AT3G44820, AT3G44830, AT3G45410, AT3G45630, AT3G45680, AT3G45720, AT3G46150, AT3G46160, AT3G46270, AT3G46410, AT3G46450, AT3G46610, AT3G46630, AT3G46850, AT3G47120,
AT3G47130, AT3G47370, AT3G47800, AT3G47965, AT3G47980, AT3G48020, AT3G48209, AT3G48480, AT3G48800, AT3G48810, AT3G48820, AT3G48830, AT3G48960, AT3G49051, AT3G49140, AT3G49142, AT3G49150, AT3G49230, AT3G49305, AT3G49320, AT3G49330, AT3G49800, AT3G49925, AT3G50050, AT3G50550,
AT3G50845, AT3G50860, AT3G50910, AT3G50990, AT3G51220, AT3G51230, AT3G51265, AT3G51280, AT3G51290, AT3G51330, AT3G51510, AT3G51700, AT3G51710, AT3G51720, AT3G51730, AT3G51940, AT3G51980, AT3G51990, AT3G52070, AT3G52110, AT3G52120, AT3G52250, AT3G52270, AT3G52330, AT3G52480,
AT3G52630, AT3G52700, AT3G52765, AT3G52790, AT3G52900, AT3G53170, AT3G53320, AT3G53380, AT3G53390, AT3G53611, AT3G53630, AT3G53690, AT3G53830, AT3G54060, AT3G54210, AT3G54310, AT3G54750, AT3G54830, AT3G54910, AT3G55170, AT3G55180, AT3G55350, AT3G55430, AT3G55650, AT3G55680,
AT3G55690, AT3G55720, AT3G55790, AT3G55795, AT3G55900, AT3G55910, AT3G56408, AT3G56590, AT3G56770, AT3G56780, AT3G56870, AT3G56890, AT3G56930, AT3G57062, AT3G57072, AT3G57210, AT3G57220, AT3G57350, AT3G57360, AT3G57370, AT3G57600, AT3G57640, AT3G57710, AT3G57720, AT3G58210,
AT3G58240, AT3G58330, AT3G58370, AT3G58400, AT3G58420, AT3G58470, AT3G58480, AT3G58600, AT3G58610, AT3G58720, AT3G58930, AT3G59415, AT3G59620, AT3G59630, AT3G59640, AT3G59850, AT3G59980, AT3G60050, AT3G60060, AT3G60200, AT3G60210, AT3G60270, AT3G60300, AT3G60310, AT3G60380,
AT3G60490, AT3G60580, AT3G60920, AT3G61200, AT3G61310, AT3G61320, AT3G61750, AT3G61755, AT3G61826, AT3G61827, AT3G61829, AT3G61900, AT3G61960, AT3G62070, AT3G62190, AT3G62240, AT3G62245, AT3G62310, AT3G62320, AT3G62460, AT3G62500, AT3G62810, AT3G63270, AT4G00070, AT4G00124,
AT4G00130, AT4G00234, AT4G00250, AT4G00290, AT4G00320, AT4G00390, AT4G00580, AT4G00695, AT4G00752, AT4G00920, AT4G00960, AT4G00990, AT4G01020, AT4G01023, AT4G01040, AT4G01170, AT4G01180, AT4G01210, AT4G01270, AT4G01570, AT4G01575, AT4G01590, AT4G01593, AT4G01730, AT4G01780,
AT4G01860, AT4G01865, AT4G01925, AT4G02055, AT4G02200, AT4G02360, AT4G02400, AT4G02405, AT4G02425, AT4G02480, AT4G02530, AT4G02620, AT4G02630, AT4G02870, AT4G02880, AT4G03090, AT4G03115, AT4G03120, AT4G03150, AT4G03260, AT4G03480, AT4G03565, AT4G03630, AT4G03830, AT4G03950,
AT4G04320, AT4G04985, AT4G05030, AT4G05040, AT4G05070, AT4G05071, AT4G05400, AT4G05470, AT4G05490, AT4G05540, AT4G06688, AT4G06701, AT4G07350, AT4G08210, AT4G08310, AT4G09120, AT4G09160, AT4G09432, AT4G09520, AT4G09587, AT4G09750, AT4G09930, AT4G10030, AT4G10390, AT4G10400,
AT4G10740, AT4G10790, AT4G10800, AT4G10950, AT4G11190, AT4G11230, AT4G11320, AT4G11350, AT4G11410, AT4G11750, AT4G11985, AT4G12405, AT4G12590, AT4G12735, AT4G12740, AT4G12830, AT4G13010, AT4G13110, AT4G13220, AT4G13261, AT4G13266, AT4G13490, AT4G13590, AT4G13918, AT4G13960,
AT4G14090, AT4G14096, AT4G14165, AT4G14310, AT4G14315, AT4G14530, AT4G14746, AT4G14840, AT4G15030, AT4G15075, AT4G15470, AT4G15755, AT4G15990, AT4G16100, AT4G16540, AT4G16640, AT4G16720, AT4G16765, AT4G16930, AT4G17180, AT4G17830, AT4G17940, AT4G17990, AT4G18060, AT4G18070,
AT4G18080, AT4G18090, AT4G18230, AT4G18372, AT4G18375, AT4G18520, AT4G18530, AT4G18580, AT4G18590, AT4G19360, AT4G19520, AT4G19650, AT4G19910, AT4G19930, AT4G19940, AT4G20100, AT4G20160, AT4G20325, AT4G20350, AT4G20690, AT4G20700, AT4G21060, AT4G21240, AT4G21660, AT4G21700,
AT4G22240, AT4G22280, AT4G22510, AT4G23915, AT4G23930, AT4G24130, AT4G24160, AT4G24204, AT4G24700, AT4G24780, AT4G24805, AT4G24970, AT4G25150, AT4G25160, AT4G25225, AT4G25330, AT4G25390, AT4G25510, AT4G25835, AT4G25930, AT4G26120, AT4G26190, AT4G26255, AT4G26340, AT4G26485,
AT4G26582, AT4G26620, AT4G26670, AT4G26795, AT4G26800, AT4G26830, AT4G26940, AT4G26990, AT4G27240, AT4G27350, AT4G27380, AT4G27415, AT4G27510, AT4G27660, AT4G27720, AT4G27790, AT4G27810, AT4G27852, AT4G28100, AT4G28290, AT4G28400, AT4G28440, AT4G28564, AT4G28570, AT4G28780,
AT4G28800, AT4G28830, AT4G28920, AT4G28930, AT4G29000, AT4G29033, AT4G29035, AT4G29360, AT4G29370, AT4G29390, AT4G29400, AT4G29570, AT4G30090, AT4G30250, AT4G30370, AT4G30380, AT4G30670, AT4G30825, AT4G30840, AT4G30880, AT4G31030, AT4G31280, AT4G31350, AT4G31460, AT4G31805,
AT4G31830, AT4G31960, AT4G32000, AT4G32140, AT4G32272, AT4G32342, AT4G32360, AT4G32530, AT4G32600, AT4G32605, AT4G32610, AT4G32620, AT4G32790, AT4G32860, AT4G32930, AT4G32990, AT4G33130, AT4G33140, AT4G33145, AT4G33440, AT4G33690, AT4G33700, AT4G33890, AT4G33920, AT4G33945,
AT4G33960, AT4G35130, AT4G35295, AT4G35690, AT4G35710, AT4G35987, AT4G36032, AT4G36050, AT4G36270, AT4G36430, AT4G36515, AT4G36648, AT4G36680, AT4G36808, AT4G36980, AT4G37110, AT4G37190, AT4G37235, AT4G37480, AT4G37810, AT4G37950, AT4G38260, AT4G38310, AT4G38370, AT4G38380,
AT4G38820, AT4G38870, AT4G38930, AT4G39240, AT4G39290, AT4G39300, AT4G39320, AT4G39520, AT4G39580, AT4G39955, AT4G40040, AT4G40042, AT4G40085, AT5G01130, AT5G01150, AT5G01350, AT5G01480, AT5G01610, AT5G01650, AT5G01670, AT5G01734, AT5G01740, AT5G01780, AT5G02070, AT5G02080,
AT5G02280, AT5G02811, AT5G02850, AT5G02870, AT5G02910, AT5G03030, AT5G03060, AT5G03285, AT5G03400, AT5G03406, AT5G03450, AT5G03620, AT5G03660, AT5G03900, AT5G03970, AT5G04030, AT5G04320, AT5G04440, AT5G04500, AT5G04670, AT5G04700, AT5G04710, AT5G04750, AT5G04840, AT5G04885,
AT5G05010, AT5G05180, AT5G05210, AT5G05320, AT5G05365, AT5G05480, AT5G05520, AT5G05750, AT5G05830, AT5G06060, AT5G06165, AT5G06260, AT5G06330, AT5G06370, AT5G06380, AT5G06480, AT5G06550, AT5G06610, AT5G06770, AT5G07040, AT5G07140, AT5G07570, AT5G07640, AT5G07670, AT5G07770,
AT5G07950, AT5G07960, AT5G08075, AT5G08110, AT5G08139, AT5G08220, AT5G08360, AT5G08540, AT5G08570, AT5G08650, AT5G08660, AT5G08750, AT5G08780, AT5G09240, AT5G09290, AT5G09310, AT5G09430, AT5G09443, AT5G09560, AT5G09620, AT5G09630, AT5G09655, AT5G09830, AT5G09850, AT5G09876,
AT5G10080, AT5G10120, AT5G10130, AT5G10340, AT5G10530, AT5G11090, AT5G11810, AT5G11930, AT5G11960, AT5G11970, AT5G11990, AT5G12010, AT5G12120, AT5G12150, AT5G12220, AT5G12310, AT5G12320, AT5G12360, AT5G12400, AT5G12930, AT5G12960, AT5G13100, AT5G13130, AT5G13260, AT5G13600,
AT5G13810, AT5G13950, AT5G14105, AT5G14160, AT5G14610, AT5G14850, AT5G14860, AT5G14910, AT5G14995, AT5G15010, AT5G15030, AT5G15040, AT5G15080, AT5G15140, AT5G15175, AT5G15190, AT5G15300, AT5G15320, AT5G15750, AT5G15870, AT5G15880, AT5G15910, AT5G16010, AT5G16070, AT5G16130,
AT5G16486, AT5G16860, AT5G17380, AT5G17540, AT5G17570, AT5G17760, AT5G17900, AT5G18160, AT5G18730, AT5G18950, AT5G18990, AT5G19050, AT5G19060, AT5G19120, AT5G19290, AT5G19570, AT5G19670, AT5G19930, AT5G19940, AT5G20120, AT5G20130, AT5G21030, AT5G21080, AT5G21950, AT5G22020,
AT5G22340, AT5G22450, AT5G22530, AT5G22680, AT5G22690, AT5G23160, AT5G23180, AT5G23250, AT5G23370, AT5G23480, AT5G23700, AT5G23870, AT5G23908, AT5G23970, AT5G24220, AT5G24260, AT5G24600, AT5G24870, AT5G24879, AT5G24880, AT5G25070, AT5G25080, AT5G25420, AT5G25530, AT5G25580,
AT5G25770, AT5G25820, AT5G25870, AT5G26010, AT5G26150, AT5G26600, AT5G26622, AT5G26805, AT5G26960, AT5G27110, AT5G27120, AT5G27240, AT5G27280, AT5G27790, AT5G27800, AT5G27830, AT5G28465, AT5G28642, AT5G32460, AT5G33390, AT5G33806, AT5G34829, AT5G34882, AT5G35050, AT5G35380,
AT5G35960, AT5G35995, AT5G36160, AT5G36300, AT5G36900, AT5G37000, AT5G37030, AT5G37050, AT5G37140, AT5G37150, AT5G37160, AT5G37320, AT5G37470, AT5G37475, AT5G38396, AT5G38500, AT5G38565, AT5G38670, AT5G39350, AT5G39430, AT5G39535, AT5G39540, AT5G39560, AT5G39570, AT5G39940,
AT5G40100, AT5G40180, AT5G40340, AT5G40520, AT5G40530, AT5G40600, AT5G40645, AT5G41530, AT5G42010, AT5G42203, AT5G42360, AT5G42470, AT5G42560, AT5G42760, AT5G42950, AT5G43175, AT5G43240, AT5G43455, AT5G43590, AT5G43620, AT5G43680, AT5G44005, AT5G44040, AT5G44050, AT5G44065,
AT5G44090, AT5G44350, AT5G44380, AT5G44550, AT5G44572, AT5G44720, AT5G44990, AT5G45060, AT5G45280, AT5G45360, AT5G45660, AT5G45670, AT5G45760, AT5G45850, AT5G46550, AT5G46610, AT5G46877, AT5G46910, AT5G47210, AT5G47690, AT5G47950, AT5G48110, AT5G48175, AT5G48335, AT5G48340,
AT5G48350, AT5G48470, AT5G48480, AT5G48640, AT5G48650, AT5G48675, AT5G48690, AT5G48700, AT5G48750, AT5G48760, AT5G48775, AT5G49334, AT5G49390, AT5G49410, AT5G49680, AT5G49700, AT5G49710, AT5G49770, AT5G49900, AT5G49945, AT5G50180, AT5G50190, AT5G50270, AT5G50361, AT5G50410,
AT5G50423, AT5G50460, AT5G50740, AT5G51830, AT5G52180, AT5G52550, AT5G52552, AT5G52815, AT5G52820, AT5G52840, AT5G52890, AT5G52970, AT5G53090, AT5G53144, AT5G53260, AT5G53270, AT5G53310, AT5G53540, AT5G53620, AT5G53640, AT5G53670, AT5G53800, AT5G53920, AT5G53930, AT5G54148,
AT5G54150, AT5G54220, AT5G54970, AT5G55270, AT5G55440, AT5G55450, AT5G55600, AT5G55610, AT5G55770, AT5G55790, AT5G55856, AT5G56060, AT5G56120, AT5G56325, AT5G56460, AT5G56520, AT5G56610, AT5G56700, AT5G56820, AT5G56880, AT5G57270, AT5G57510, AT5G57670, AT5G57820, AT5G58020,
AT5G58030, AT5G58390, AT5G58410, AT5G58530, AT5G58620, AT5G58720, AT5G58880, AT5G59130, AT5G59140, AT5G59460, AT5G59470, AT5G59480, AT5G59500, AT5G59690, AT5G59830, AT5G59860, AT5G60140, AT5G60142, AT5G60530, AT5G60610, AT5G60966, AT5G60980, AT5G60990, AT5G61050, AT5G61090,
AT5G61300, AT5G61412, AT5G61520, AT5G61530, AT5G61630, AT5G61720, AT5G61940, AT5G62140, AT5G62150, AT5G62780, AT5G62865, AT5G63080, AT5G63085, AT5G63168, AT5G63340, AT5G63952, AT5G64150, AT5G64160, AT5G64730, AT5G64910, AT5G64970, AT5G65000, AT5G65005, AT5G65030, AT5G65250,
AT5G65260, AT5G65300, AT5G65305, AT5G65530, AT5G65820, AT5G65840, AT5G65850, AT5G65990, AT5G66005, AT5G66010, AT5G66120, AT5G66270, AT5G66370, AT5G66480, AT5G66490, AT5G66590, AT5G66970, AT5G66980, ATA1, ATA27, ATAB2, ATAN11, ATAUX2-11, ATCES1, ATG18G,
ATG2, ATG8F, ATI2, ATIM, AtIPCS2, ATJ6, ATK4, ATKDSA2, ATL15, ATLIG4, ATMDAR2, ATOEP16-4, ATP-PRT2, ATPUP13, ATPXG2, ATRAD17, ATRX, ATTPS6, ATTRX4, ATXR6, ATYKT62, AUG2, BAG6, BAK1, BAP1,
BAS1, BB, BBX18, BCAT7, BCP1, BGAL16, BGAL4, BGLU31, BGLU32, BGLU45, bHLH11, BI1, BIA1, BIL4, BLH4, BLOS1, BME3, BMY3, BNQ3, BOB1, BPEp, BPM2, BPM5, BRCA2B, BRD4,
BRL1, BSL1, BT3, BZIP27, bZIP70, C2, CAD1, CAF1b, CALS1, CAM2, CAM4, CAND1, CARAB-AK-LYS, CASP3, CAT5, CAT7, CB5-B, CB5-C, CB5-E, CBF2, CCMH, CDC25, CDC27a, CDKB1;1, CDPK19,
CEL3, CENP-C, CER7, CES, CESA1, CESA2, CESA5, CESA9, CEV1, CF9, CFIM-25, CHR18, CHR34, CHR40, CHX12, CHX14, CHX20, CID10, CIP4.1, CIPK13, CIPK26, CKA3, ckl4, CKL6, CKS2,
CLC-E, CLE11, CLE27, CLE3, CLE9, CLL1, CLPB4, CLPS5, CLT2, CLV1, CMT3, CNGC16, CNGC7, CNI1, COR27, COR47, COV1, CPA, CPD, cpHsc70-2, CPK14, CPK16, CPK22, CPL1, cPT4,
cPT5, CRF1, CRH1, CRK26, CRK27, CRK29, CRK34, CRK36, CRL2, CRLK1, CRR2, CRSH, CSK, CSLA03, CSLD5, CSP3, CSP41A, CSTF64, CTF2A, CXIP1, CXIP4, CYCA2;4, CYCB1;4, CYCD3;1, CYCD3;3,
CYCD5;1, CYCD7;1, CYCH;1, CYCP3;2, CYL1, CYP704A1, CYP705A12, CYP705A23, CYP705A27, CYP707A2, CYP712A2, CYP71A16, CYP71B12, CYP71B23, CYP71B30P, CYP71B5, CYP72A9, CYP76C2, CYP78A7, CYP79F1, CYP82F1, CYP86B1, CYP88A3, CYP93D1, CYP96A3,
CYP97B3, DAR6, DBP1, DCL1, DDI1, DEG13, DEG9, DEL2, delta-ADR, DER2.2, DES-1-LIKE, DEX1, DFB, DFL1, DJ1D, DL1C, dNK, DNMT2, DOF4.7, DOT3, DOX1, DPA4, DRB4, DRD1, DRH1,
DRP3A, DRP4A, DSI-1VOC, DTA2, DTA4, DUF 10, DUF2, DUF6, DWA1, EBS, EBS3, EC1.3, EC1.5, ECA1, ECP63, ECR1, ECT1, ECT10, EDA14, EDA16, EDA25, EDA30, EDA5, EDE1, EGY2,
EHB1, EIF3G1, EIF4A-III, EIF4B2, EIP9, ELF4-L4, emb1220, emb1379, emb1703, EMB1873, EMB2247, EMB2369, EMB2421, EMB25, emb2726, EMB2729, emb2735, EMB2753, EMB2754, EMB2761, EMB2786, EMB2813, EMB3006, EML1, EMS1,
ENO1, ENODL15, ENODL16, ENODL20, ENODL7, EPC1, EPF1, ERD10, ERS2, ETC1, ETP1, EXO70C2, EXO70D1, EXO70D3, EXP3, EXPB3, EYA, F3H, FAB1B, FAD2, FAH1, FAR6, FAS4, FASS, FBA7,
FBD1, FBP7, FD1, FD3, FdC1, FDM2, FDM4, FER1, FHY1, FIP1, FIP37, FLA21, FPS1, FRS12, FRS2, FRS7, FRUCT5, FTSH11, FtsHi1, FTSZ1-1, FUS12, FXG1, G18E, G4, GA2,
GAE1, GAE5, GAI, GALS2, GAMMA-H2AX, GAPC1, GAUT13, GAUT3, GAUT7, GBF3, GCD1, GCL2, GEX1, GH9A3, GH9B12, GH9B6, GH9C2, GH9C3, GLDP2, GLR2.4, GLU1, GLYI8, GMD1, GMI1, GolS4,
GONST1, GOX3, GPAT2, GPAT5, GPAT6, GPAT7, GPDHC1, GR1, GRF11, GRF3, GRF8, GRF9, GRP-3, GRP2, GRP20, GRP3S, GRX4, GRX480, GS2, GSA1, GSA2, GSL1, GSL10, GSTU1, GSTU3,
GSTU9, GTE2, GTE4, GUN1, GUS1, H2AXA, HA11, HAE, HAG1, HAOX2, HB-3, HB27, HB28, HB40, HBP5, HDA18, HDG12, HDG4, HDT4, HEB1, HEB2, HEI10, HEMD, HHP3, HIPP21,
HIPP27, HIS4, HKT1, HMA2, HMA3, HMGA, HMGB1, HMGB3, HMGB5, HO3, Hop3, HOS3-1, HPL1, HPR3, HSD3, HSF A4A, HSFA9, HSFB2A, HSP17.4, HSP18.2, Hsp70-15, HSP81-2, HSP93-III, HST, HVA22B,
HVA22G, HVA22K, HWS, HYP1, IAA16, IBM1, ICK5, IDH-V, ILL1, ILL2, ILR2, IMD3, INP1, IQD14, IQD27, IQD28, IQD5, IRT2, ISU2, JAC1, KAC2, KAI2, KAN3, KAT3, KCR1,
KCS20, KDR, KEA2, KEA6, KIWI, KRP6, KTF1, KUF1, La2, LACS3, LACS9, LAF3, LAS, LBD31, LBD37, LCB2, LCR17, LCV1, LCV3, LHT2, LIP1, LLG3, LON3, LOX5, LpxK,
LQY1, LRL3, LRP1, LRX3, LSF1, LSH6, LSM1A, LSM2, LSP1, LST8-1, LST8-2, LTA2, LTP, MAP1B, MAP2A, MAP65-1, MAP65-5, MAPKKK14, MAPR3, MBD3, MC1, MC8, MC9, MDA1, MDAR1,
MEB1, MED10A, MEE14, MEE15, MEE40, MEE45, MEE49, MEE5, MEE66, MEE67, MEF14, MES9, Mfl1, MFP1, Mik, MIND, MIR157a, MIR159a, MIR159b, MIR164c, MIR171c, MIR393a, MIR406, MIR773a, MIR777,
MIR831, MIR846, MIR866, MKK4, MLH1, MNS3, MOS2, MPK2, MPK3, MPK9, MRH1, MS2, MSD1, mSFC1, MSH1, MSH6, MSI1, MSL9, MTHFR2, MTM1, MTM2, MYB111, MYB117, MYB25, MYB26,
MYB3R-3, MYB48, MYB77, MYB97, MYBR1, NAC006, NAC017, NAC019, NAC020, NAC023, NAC028, NAC032, NAC070, NADP-ME4, NAKR3, NAP1;2, NARA5, NATA1, NBR1, NBS1, NCED3, NDB3, NDC1, NDPK2, NEK4,
NEK6, NET1B, NET2D, NET3A, NF-YB3, NF-YC9, NFC5, NFD2, NHL2, NHL25, NIMIN-2, nMAT1, NMT1, NodGS, NOV, NOXY38, NP1, nPAP, NPR1, NRAMP5, NRPD4, NRPE3B, NRPE5, NSP2, NTMC2T5.2,
NUA, NUC-L2, NUDT21, NUDT4, NUDT5, NUDT6, NUDX1, NUDX27, NYE1, OASA1, OFP11, OFP12, OFP7, OFP8, OLEO1, OPT8, ORC4, ORP1B, OSB4, OTC, OXA1L, OZF1, P5CR, PAA1, PAB7,
PAF1, PAH1, PAL1, PAO4, PAO5, PAP10, PAP2, PAP25, PAP26, PAP29, PAP9, PARP2, PBL1, PBS1, PCL1, PDC2, PDCB1, PDE149, pde194, PDE329, PDE345, PDF1.4, PDIL1-4, PDIL2-3, PDIL5-4,
PECT1, PEPC1, PEX11C, PEX12, PEX7, PFA-DSP2, PFK6, PGK1, PGLP2, PGP1, PGP10, PGSIP8, PGY1, PH1, PHB5, PHI-1, Phox3, PHR1, PHT1;1, PHYLLO, PI-4KBETA2, PI4K GAMMA 7, PIF3, PIP5K4, PIP5K6,
PIRL9, PIS1, PK3, PKP-BETA1, PLA2-ALPHA, PLA2A, PLDALPHA3, PLDBETA1, PLL3, PMAT2, PME3, PMEI2, PMSR1, PMSR4, PMT5, PnsB4, PnsB5, PnsL2, POB1, POD1, POK1, POLD4, POLGAMMA1, POP2, POR C,
PP2-A7, PP2-B1, PP2-B15, PP2A-2, PP2CA, PP5.2, PPa2, PPa3, PPa4, PPa6, PPH, PPL1, PPR336, PQL3, PRA1.A2, PRA8, PRE1, PREP2, PRK6, PRL, PROPEP4, PRP3, PRP39, PRP40C, PRPS20,
PRR7, PRS2, PRS3, PRXQ, PSAD-1, PSBX, PSD2, PSRP5, PSRP6, PSS1, PTAC2, PTB1, PTR4, PUB12, PUB14, PUB49, PUB8, PUM14, PUM20, PUM7, PUP18, PUR5, PUX5, PWD, PXY,
PYD2, PYE, PYL2, PYR4, QRT1, RAB8, RABA1b, RABA2D, RABA4D, RABA6b, RABB1a, RABB1C, RABC2b, RABE1b, RABH1a, RAD23D, RAD51C, RAE1, RALFL17, RALFL33, RbcX1, RBK1, RBL6, RBP45A, RCE1,
RCF3, RD21B, RD22, RD26, RDR2, RECA2, RECQ4A, RECQI1, REF4, RFC1, RGLG1, RGP5, RHL2, RHS17, RIC4, RIC5, RID2, RIE1, RIN2, RIN4, RING1A, RIP3, RKD5, RLK, RLM1,
RLP1, RLP14, RLP19, RLP27, RLP28, RLP52, RLP57, RMA2, RNR2A, ROC2, ROC7, ROP1, ROPGEF1, ROS3, RP2, RPA70D, RPB5E, RPL34, RPS10B, RPS13A, RPS5, RPS6, RPT2b, RPT4A, RRF,
RRS1, RS31a, RSH3, RST1, RTFL20, RTL2, RTM2, RTM3, RUP2, RUS5, S1P, SAB, SAC8, SAE2, SAG20, SAG29, SAMTL, SAP10, SAR3, SAUR21, SAUR26, SAUR9, SBPASE, SC3, SCAMP2,
SCAR2, SCPL19, scpl26, SCPL34, scpl4, SCRL14, SDG11, SDG4, SDH1-2, SDP1, SDR5, SEF, SEOa, SETH2, SFC, SFGH, SGB1, SGT1A, SHH2, SHM4, SIG2, SIGF, SIP2;1, SIRANBP, SKIP5,
SKL2, sks12, sks13, sks14, sks18, SLD5, SLK3, SLOMO, SLP2, SLY1, SMC3, SMP2, SMT2, SNF7.1, SNF7.2, SNOR77, SNRK2.3, SNRK2.9, SOBER1, SOS1, SOS3, SOX, SPA3, SPD1, SPH1,
SPL, SPL12, SPP2, SPPL1, SPX1, SPX2, SPY, SR34b, SRD2, SRF1, SRS2, SRS5, SS4, SSL3, STH, STIPL1, STL2P, STN8, STP7, STRS1, SUC9, SULTR4;1, SUMO1, SUMO5, SUS5,
SUS6, SUVH4, SUVR1, SVL2, SVL3, SVL5, SWA1, SWI2, SWI3B, SYN1, SYN4, SYNC1, SYNC3, TAF4B, TAP46, TAPX, TBL13, TBL19, TBL21, TBL26, TBL37, TBL43, TBL8, TBL9, TBP2,
TCP5, TEL1, TEL2, TERT, TET17, TET4, TET7, TET8, TET9, TFIIIA, TFL1, TFL2, THA1, THI2.1, THO1, TKI1, TKL, TLP11, TLP7, TLP8, TMAC2, TMN7, TO2, TOC159, TOC33,
TOC34, Toc90, TOE2, TOM20-1, TOM7-2, TOP3A, TOPP7, TPD1, TPPC, TPPJ, TPR1, TPR10, TPR6, TPR8, TPS10, TPS8, TPX2, TRB1, TRFL5, TRI, TRM10, TRM12, TRM33, TRP1, TRX z,
TSC10B, TSPO, TT12, TT7, TTL, TTR1, TUB7, TUB8, TWD1, U12, U1A, U2.2, U2.5, U60.1F, UAH, UBA1, UBA2A, UBC10, UBC18, UBC27, UBC28, UBC5, UBC7, UBP1, UBP12,
UBP13, UBP2, UBP20, UBQ12, UBQ5, UCN, UGP1, UGT71C3, UGT72B3, UGT78D3, UGT80B1, ULP1B, UMAMIT16-psi, UMAMIT24, UMAMIT3, UMAMIT42, UNE15, UPF3, UPL1, UPL5, USP, UVR3, VAD1, VAMP712, VDAC5,
VEP1, VIM3, VIP3, VLN4, VPS20.2, VPS22, VRN5, VSR7, VTC4, WEE1, WNK2, WNK6, WNK7, WOX10, WR3, WRKY11, WRKY12, WRKY17, WRKY22, WRKY62, WTF1, WYR, XF1, XID, XK-1,
XPB1, XT1, XT2, XTH24, XTR6, XYLT, XYP1, YAB3, YAK1, YDA, YLMG1-1, YSL4, YSL7, YSL8, YUC10, YUC8, ZAC, ZIP9, ZML2
